PMC10742113__F3
Homo sapiens, Harmonizome dataset PFOCR Pathway Figure Associations 2024

Signaling pathway mediated by Escherichia coli lipopolysaccharides (LPSs) (Pathway Figure Optical Character Recognition, )

Study: PMC10742113
Link: https://pfocr.wikipathways.org/figures/PMC10742113__F3.html
Set type: pathway
Association: protein-pathway associations extracted from figures in published literature
Measurement: association by literature curation

Genes (8):
- FAS (Fas cell surface death receptor)
- ICAM1 (intercellular adhesion molecule 1)
- IRS1 (insulin receptor substrate 1)
- MYD88 (MYD88 innate immune signal transduction adaptor)
- TLR4 (toll like receptor 4)
- TNF (tumor necrosis factor)
- TRAF6 (TNF receptor associated factor 6)
- VCAM1 (vascular cell adhesion molecule 1)
